# Melanocyte, Lymphoid tissue, Melanoma

Organism: Homo sapiens
Source: CellMarker 2.0
Tissue: Lymphoid tissue
Condition: Melanoma

Marker genes (3):
- DCT (dopachrome tautomerase): experiment (PMID 34083791)
- MLANA (melan-A): experiment (PMID 34083791)
- PMEL (premelanosome protein): experiment (PMID 34083791)

Cell Ontology: CL:0000148
Papers: Spatial transcriptomics at subspot resolution with BayesSpace. Nature biotechnology 2021 (PMID 34083791)
